PFOCR Pathways 2023
Organism: Homo sapiens
Source: Enrichr
Each entry lists genes read from a pathway figure of a published paper.

## PMC6718562 F6
Genes: IL33, IL37, IFNG, NLRP3, AREG, CDA

## PMC6249229 F5
Genes: TAL2, MAL, TAL1, ENO1B, ENO1, MDH1, CIT, ACO1

## PMC6249275 F1
Genes: MAF, ABCA1, KEAP1, APOA1, CUL3, RBX1-PS, CD36, RBX1

## PMC6249275 F3
Genes: MAF, GSK3B, KEAP1, CUL3, ARNT, AHR, RBX1-PS, RBX1

## PMC6249341 F1
Genes: AR, APP, IL1B, NLRP3, APOE, TREM2, TLR4, CD33

## PMC6251962 F1
Genes: TLR2, IL22, IL33, CXCL8, TSLP, IL22B, IL25, TLR9

## PMC6252103 F1
Genes: IRS1, ASPH, IGF1, PDK1, IGF1R

## PMC6252330 F3
Genes: EGF, CXCL12, IL6, CXCR4, WNT5A, HGF

## PMC6253933 F5
Genes: ZER1, SMAD4, CDH1, CDK1, SIRT7

## PMC6255979 F2
Genes: CARD9, BCL10, NLRP3, FADD, MALT1

## PMC6256264 F7
Genes: SMAD3, MMP13, GAN, JUN, CXCR4, MMP3

## PMC6258145 F6
Genes: SOX2, MMP2, CDH2, CDH1, TRPM7, KLF4

## PMC6061668 F1
Genes: TF, CFI, CFH, VWF, TRF, MPO, VCAM1, ICAM1

## PMC6260778 F3
Genes: TLR2, MYC, CD28, FOXO3, FOXP3, FOXO1, GCK

## PMC6260778 F5
Genes: CXCL12, CXCR4, CCL20, CCR6, FOXP3, CCL28, CCR10

## PMC6260778 F6
Genes: SMAD3, SMAD4, HIF1A, MTOR, FOXP3

## PMC6260778 F7
Genes: SMAD3, SMAD4, STAT3, PTEN, LORICRIN, FOXP3

## PMC1994616 F1
Genes: EGF, PTEN, HRAS, BRAF, PDK1, EGFR, VEGFA

## PMC6261607 F8
Genes: TGFB1, SMAD3, SMAD2, IK, SMAD4, TGFBR2

## PMC6261981 F2
Genes: TLR2, IFNG, NLRP3, MPO, MTOR

## PMC6262249 F2
Genes: TLR2, TLR1, MYD88, IL6, NLRP3, TLR8, TLR7

## PMC2676714 F4
Genes: ABCB1, ABCB1A, MAPK3, APOE, MAPK1, TNF, MDH1, PIK3C3

## PMC6262606 F1
Genes: BCR, RELA, CD40, LTBR, RELB

## PMC6263010 F2
Genes: SOX2, SHH, DCX, PTCH1, GFAP

## PMC6134143 F5
Genes: CASP8, RIPK3, TRAF1, TNF, TRAF2, MLKL, RIPK1

## PMC6265005 F1
Genes: RIPK3, TRADD, FADD, TNF, TRAF2, MLKL, RIPK1

## PMC6265572 F6
Genes: LATS2, LATS1, GSK3B, APC, MST1, IGF1, IGF1R

## PMC5414836 F3
Genes: IL33, MYD88, IL1R1, IL37, STAT3, PTEN, MTOR

## PMC6266414 F3
Genes: PC, GSR, PCX, GLS, SIRT1, PDC

## PMC6266631 F6
Genes: EGF, CNTF, STAT3, FGF2, GFAP, KDM5A

## PMC6266917 F2
Genes: IL1B, CXCL12, CSF1, CXCR4, HGF, FN1, IL6R, EMP2

## PMC6266917 F3
Genes: IL4, ANGPT1, LIF, IGF1, LIFR

## PMC6269289 F1
Genes: NANP, NANS, CMAS, SLC35A1, GNE, SLC17A5

## PMC6386234 F1
Genes: CDK6, CDK4, CDK2, ATM, CDK1, MTOR, ATR, MDM2

## PMC6271057 F5
Genes: GSK3B, SCD, FAS, AKT1, PRL, MTOR

## PMC6271242 F1
Genes: CARD11, BCR, MLST8, BCL10, PTEN, RICTOR, MTOR, MALT1

## PMC4631976 F1
Genes: RIPK3, BAD, TRADD, BAX, FADD, MLKL, RIPK1, BID

## PMC6272897 F5
Genes: ATF2, MYD88, SRC, SYK, IRAK1, TLR4

## PMC6273039 F4
Genes: CDH2, CDH1, GRAP, PDK1, MTOR

## PMC6273124 F1
Genes: MLST8, PTEN, TSC2, TSC1, RICTOR, PDK1, MTOR

